microRNA set: NONMMUG044325
Species: Mus musculus
Database: miEAA, NPInter precursor

microRNAs (2):
- mmu-mir-27b
- mmu-mir-27a
